Doramapimod
Homo sapiens, KEA3, KinomeScan library

Content: kinases bound by a drug in KINOMEscan assays

Kinases bound (6):
- TIE1 (tyrosine kinase with immunoglobulin like and EGF like domains 1)
- MK14
- DDR1 (discoidin domain receptor tyrosine kinase 1)
- MK12
- MK11
- MK09
